# Echovirus E25 2C

Organism: Homo sapiens
Source: Enrichr library Virus-Host PPI P-HIPSTer 2020
Set type: human proteins that interact, or are predicted to interact, with a virus or viral protein
Resource: http://phipster.org/

Genes (34):
- STAT3 (signal transducer and activator of transcription 3)
- YWHAE (tyrosine 3-monooxygenase/tryptophan 5-monooxygenase activation protein epsilon)
- PSMC5 (proteasome 26S subunit, ATPase 5)
- VCP (valosin containing protein)
- ATM (ATM serine/threonine kinase)
- RAD23B (RAD23 nucleotide excision repair protein B)
- SRC (SRC proto-oncogene, non-receptor tyrosine kinase)
- UBD (ubiquitin like modifier D)
- TK1 (thymidine kinase 1)
- PSMC4 (proteasome 26S subunit, ATPase 4)
- YWHAB (tyrosine 3-monooxygenase/tryptophan 5-monooxygenase activation protein beta)
- YWHAZ (tyrosine 3-monooxygenase/tryptophan 5-monooxygenase activation protein zeta)
- YWHAG (tyrosine 3-monooxygenase/tryptophan 5-monooxygenase activation protein gamma)
- TP53 (tumor protein p53)
- KATNAL1 (katanin catalytic subunit A1 like 1)
- UBC (ubiquitin C)
- NOTCH1 (notch receptor 1)
- PSMC1 (proteasome 26S subunit, ATPase 1)
- CXADR (CXADR cell adhesion molecule)
- SFN (stratifin)
- FIGNL1 (fidgetin like 1)
- TERF1 (telomeric repeat binding factor 1)
- KATNAL2 (katanin catalytic subunit A1 like 2)
- TAP2 (transporter 2, ATP binding cassette subfamily B member)
- FN1 (fibronectin 1)
- TERF2 (telomeric repeat binding factor 2)
- BCS1L (BCS1 ubiquinol-cytochrome c reductase complex chaperone)
- CD55 (CD55 molecule (Cromer blood group))
- BRCA1 (BRCA1 DNA repair associated)
- STAT1 (signal transducer and activator of transcription 1)
- MCM7 (minichromosome maintenance complex component 7)
- YWHAQ (tyrosine 3-monooxygenase/tryptophan 5-monooxygenase activation protein theta)
- GRB2 (growth factor receptor bound protein 2)
- YWHAH (tyrosine 3-monooxygenase/tryptophan 5-monooxygenase activation protein eta)
